Organism: Mus musculus
Source: MSigDB 2026.2.Mm, Mammalian Phenotype Ontology

Members (6):
Hnrnph2, Gigyf1, Chmp4c, Adnp, Phf21b, Frmd5

Gene set: MP_IMPAIRED_SOCIAL_RECOGNITION
reduction in the ability of an individual to recognize another individual of the same species during repeated encounters
Exact source: MP:0021112
